Microbody lumen
Homo sapiens, Enrichr library Jensen COMPARTMENTS

Set type: proteins located in a subcellular compartment
Resource: http://compartments.jensenlab.org/

Genes (44):
- CRYM (crystallin mu)
- ACOXL (acyl-CoA oxidase like)
- AMACR (alpha-methylacyl-CoA racemase)
- ACAA1 (acetyl-CoA acyltransferase 1)
- MLYCD (malonyl-CoA decarboxylase)
- CROT (carnitine O-octanoyltransferase)
- ACOX1 (acyl-CoA oxidase 1)
- BAAT (bile acid-CoA:amino acid N-acyltransferase)
- ACOT6 (acyl-CoA thioesterase 6)
- PEX5 (peroxisomal biogenesis factor 5)
- AGXT (alanine--glyoxylate aminotransferase)
- GNPAT (glyceronephosphate O-acyltransferase)
- DDO (D-aspartate oxidase)
- PEX7 (peroxisomal biogenesis factor 7)
- PHYH (phytanoyl-CoA 2-hydroxylase)
- ACOT8 (acyl-CoA thioesterase 8)
- CRAT (carnitine O-acetyltransferase)
- NUDT12 (nudix hydrolase 12)
- EHHADH (enoyl-CoA hydratase and 3-hydroxyacyl CoA dehydrogenase)
- LONP2 (lon peptidase 2, peroxisomal)
- HSD17B4 (hydroxysteroid 17-beta dehydrogenase 4)
- POMC (proopiomelanocortin)
- PRDX5 (peroxiredoxin 5)
- NUDT19 (nudix hydrolase 19)
- ACOT4 (acyl-CoA thioesterase 4)
- CAT (catalase)
- ABCD3 (ATP binding cassette subfamily D member 3)
- ACOX3 (acyl-CoA oxidase 3, pristanoyl)
- SCP2 (sterol carrier protein 2)
- IDH1 (isocitrate dehydrogenase (NADP(+)) 1)
- PAOX (polyamine oxidase)
- GRHPR (glyoxylate and hydroxypyruvate reductase)
- FABP1 (fatty acid binding protein 1)
- HAO2 (hydroxyacid oxidase 2)
- ECI2 (enoyl-CoA delta isomerase 2)
- ACOX2 (acyl-CoA oxidase 2)
- HACL1 (2-hydroxyacyl-CoA lyase 1)
- PIPOX (pipecolic acid and sarcosine oxidase)
- NUDT7 (nudix hydrolase 7)
- FAR2 (fatty acyl-CoA reductase 2)
- FAR1 (fatty acyl-CoA reductase 1)
- AGPS (alkylglycerone phosphate synthase)
- DAO (D-amino acid oxidase)
- IDE (insulin degrading enzyme)
